Organism: Homo sapiens
Source: Rat Genome Database disease ontology annotations
Evidence codes: EXP inferred from experiment; IAGP association of genotype and phenotype; IEP expression pattern; ISO sequence orthology

Genes annotated directly (12):
- ST3GAL1 (ST3 beta-galactoside alpha-2,3-sialyltransferase 1): EXP from CTD PMID:28446605
- COG1 (component of oligomeric golgi complex 1): EXP from CTD PMID:28446605
- MIR146A (microRNA 146a): IEP PMID:28910400 | ameliorates, ISO PMID:24561744
- COG5 (component of oligomeric golgi complex 5): EXP from CTD PMID:28446605
- MX1 (MX dynamin like GTPase 1): susceptibility, IAGP PMID:24085612
- IL10 (interleukin 10): severity, IAGP PMID:28843383
- BTK (Bruton tyrosine kinase): treatment, ISO PMID:10508272
- MGAT5 (alpha-1,6-mannosylglycoprotein 6-beta-N-acetylglucosaminyltransferase): EXP from CTD PMID:28446605
- ST3GAL4 (ST3 beta-galactoside alpha-2,3-sialyltransferase 4): EXP from CTD PMID:28446605
- CXCL8 (C-X-C motif chemokine ligand 8): severity, IAGP PMID:24609754
- TNFRSF1A (TNF receptor superfamily member 1A): ISO PMID:19864593
- SLC22A4 (solute carrier family 22 member 4): EXP from CTD PMID:21641380

Further genes annotated to more specific terms (44):
- ACE (angiotensin I converting enzyme)
- ACTB (actin beta)
- ALOX5 (arachidonate 5-lipoxygenase)
- ALOX5AP (arachidonate 5-lipoxygenase activating protein)
- CAST (calpastatin)
- CD1D (CD1d molecule)
- CD274 (CD274 molecule)
- CDHR3 (cadherin related family member 3)
- CTLA4 (cytotoxic T-lymphocyte associated protein 4)
- CX3CL1 (C-X3-C motif chemokine ligand 1)
- CXCL1 (C-X-C motif chemokine ligand 1)
- CXCL10 (C-X-C motif chemokine ligand 10)
- CXCL5 (C-X-C motif chemokine ligand 5)
- CXCR2 (C-X-C motif chemokine receptor 2)
- CYP1A1 (cytochrome P450 family 1 subfamily A member 1)
- CYP2C19 (cytochrome P450 family 2 subfamily C member 19)
- DEFB4A (defensin beta 4A)
- DNM1L (dynamin 1L)
- GPX1 (glutathione peroxidase 1)
- IFNA2 (interferon alpha 2)
- IL1A (interleukin 1 alpha)
- IL1B (interleukin 1 beta)
- IL1RN (interleukin 1 receptor antagonist)
- IL33 (interleukin 33)
- IL4 (interleukin 4)
- IL6 (interleukin 6)
- PDCD1 (programmed cell death 1)
- PDCD1LG2 (programmed cell death 1 ligand 2)
- PRDX5 (peroxiredoxin 5)
- PVR (PVR cell adhesion molecule)
- REN (renin)
- SIVA1 (SIVA1 apoptosis inducing factor)
- SLC22A3 (solute carrier family 22 member 3)
- SLC22A5 (solute carrier family 22 member 5)
- TLR2 (toll like receptor 2)
- TLR4 (toll like receptor 4)
- TLR7 (toll like receptor 7)
- TLR8 (toll like receptor 8)
- TLR9 (toll like receptor 9)
- TNF (tumor necrosis factor)
- TNFSF8 (TNF superfamily member 8)
- TNFSF9 (TNF superfamily member 9)
- TSLP (thymic stromal lymphopoietin)
- XRCC1 (X-ray repair cross complementing 1)

Disease: Enterovirus Infections
Diseases caused by ENTEROVIRUS.
Identifier: DOID:9006549
Synonyms: Enterovirus Infection; Enterovirus infectious disease
Parent terms: is a Picornaviridae Infections
Child terms with annotated genes: Keshan disease (3); common cold (18); hepatitis A (5); poliomyelitis (1); Coxsackievirus Infections (15); rhinovirus infections (6)
